Organism: Pseudomonas aeruginosa PAO1
Source: Gene Ontology annotations
Aspect: molecular function
Evidence codes: IBA biological aspect of ancestor; IDA direct assay; IEA electronic annotation; IMP mutant phenotype

Genes annotated directly (7):
- mtlY: enables, IEA; IBA
- mtlZ (fructokinase): enables, IBA
- PA0666: enables, IBA
- PA2261: enables, IEA; IBA
- PA3024: enables, IEA; IBA
- PA5007 (hypothetical protein): enables, IMP PMID:10692150
- waaP: enables, IDA PMID:11741974; IMP PMID:11741974; IDA PMID:12019135; IEA

Genes annotated directly: enables, IEA (67):
PA4398, rocS1, PA1611, PA3271, PA3023, ppsA, PA3760, amgS, glpK, roxS, PA0600, PA0053, fruI, PA1487, PA0930, ppkA, ladS, PA1158, proB, argB, PA2524, PA2571, parS, bfiS, PA3206,
PA5484, PA4380, ercS', PA1336, PA0757, PA1458, PA1396, PA4112, dgkA, copS, PA0178, PA1438, narX, PA2177, eraS, retS, chpA, PA3078, PA2824, rfaE, wspE, PA4036, cbrA, PA3579, ntrB,
PA2480, rbsK, kdpD, mifS, PA2583, PA2882, fruK, PA1243, PA4886, PA2321, PA3044, creC, PA3462, stk1, gacS, bfmS, ackA

Further genes annotated to more specific terms (68):
PA0938, PA3088, adk, bphP, ercS, sucC, thiD, sucD, lysC, ppx, ispE, PA4780, pilS, pfeS, cobP, PA0033, ribF, fleS, PA1499, PA5008, aruS, aroK, arcC, PA2727, tmk,
PA0065, cmk, lpxK, thiL, thrB, PA3373, PA2502, selD, coaE, gmk, aceK, ubiB, PA2656, wzz, ndk, algZ, PA2428, PA0486, PA1769, phoR, pprA, PA0991, fimL, cysC, ppk,
aph, pmrB, pdxY, PA1052, pgk, PA0588, phoQ, PA4279, PA3191, PA0141, PA5165, cysN, pyrH, PA5422, glk, pslE, PA3345, PA1782

GO term: kinase activity
Catalysis of the transfer of a phosphate group, usually from ATP, to a substrate molecule.
Identifier: GO:0016301
Synonyms: phosphokinase activity
Parent terms: is a transferase activity, transferring phosphorus-containing groups
Child terms with annotated genes: lipid kinase activity (2); NAD+ kinase activity (1); acetylglutamate kinase activity (1); adenylylsulfate kinase activity (2); dephospho-CoA kinase activity (1); glycerol kinase activity (3); pantothenate kinase activity (1); phosphoglycerate kinase activity (1); protein kinase activity (84); selenide, water dikinase activity (1); shikimate kinase activity (1); pyridoxal kinase activity (1); riboflavin kinase activity (1); acetate kinase activity (1); carbamate kinase activity (1); glycerate kinase activity (2); hydroxymethylpyrimidine kinase activity (1); phosphomethylpyrimidine kinase activity (1); polyphosphate kinase activity (5); pyruvate, water dikinase activity (1); lipid-A 4'-kinase activity (1); thiamine-phosphate kinase activity (1); carbohydrate kinase activity (6); amino acid kinase activity (3); nucleobase-containing compound kinase activity (8); aminoglycoside phosphotransferase activity (1); adenosylcobinamide kinase activity (1); glycerate 2-kinase activity (1); gluconokinase activity (1); 4-(cytidine 5'-diphospho)-2-C-methyl-D-erythritol kinase activity (1)
